# superpathway of pyrimidine ribonucleotides de novo biosynthesis

Organism: Homo sapiens
Source: HumanCyc, ConsensusPathDB

Genes (15):
NME2, CTPS2, NME2P1, NME7, NME1, UMPS, NME4, CMPK1, NME5, NME1-NME2, CMPK2, CAD, CTPS1, NME3, NME6
